Organism: Candidozyma auris
Source: Gene Ontology annotations
Aspect: biological process
Evidence codes: IEA electronic annotation

Genes annotated directly: acts upstream of or within, IEA (9):
B9J08_004371, B9J08_002996, B9J08_003543, B9J08_000527, CJI97_003382, B9J08_003243, B9J08_005493, B9J08_004609, B9J08_003335

Further genes annotated to more specific terms (15):
B9J08_000023, B9J08_000437, B9J08_000602, B9J08_000666, B9J08_001585, B9J08_001838, B9J08_002337, B9J08_002431, B9J08_002455, B9J08_003473, B9J08_004068, B9J08_004240, B9J08_004392, B9J08_004948, B9J08_005071

GO term: vacuolar transport
The directed movement of substances into, out of or within a vacuole.
Identifier: GO:0007034
Parent terms: is a intracellular transport
Child terms with annotated genes: protein targeting to vacuole (7); Golgi to vacuole transport (2); late endosome to vacuole transport (11)
